# regulation of embryonic pattern specification

Organism: Drosophila melanogaster
Source: Gene Ontology annotations
Aspect: biological process
Evidence codes: IMP mutant phenotype

Any process that modulates the frequency, rate or extent of embryonic pattern specification.

Genes annotated directly (1):
- Tl (Toll): involved in, IMP PMID:3931919

Identifier: GO:1902875
Parent terms: is a regulation of multicellular organismal process
Regulates: regulates embryonic pattern specification
